microRNA set: ANKRD13A
Species: Homo sapiens
Database: miEAA, miRTarBase mature

microRNAs (13):
hsa-miR-3663-3p, hsa-miR-4521, hsa-miR-204-5p, hsa-miR-556-5p, hsa-miR-6865-3p, hsa-miR-6871-3p, hsa-miR-6828-5p, hsa-miR-297, hsa-miR-675-3p, hsa-miR-192-5p, hsa-miR-651-3p, hsa-miR-4274, hsa-miR-3149
